Decreased Hemoglobin Content (MP:0002874)
Mus musculus, Enrichr library KOMP2 Mouse Phenotypes 2022

Set type: genes associated with a phenotype
Resource: https://www.mousephenotype.org/

Genes (156):
Abcb4, Abcg8, Acp2, Actr8, Adgrf5, Adipor1, Adora2a, Aldh9a1, Ap4e1, Arhgef4, Arid3a, Asns, Asxl1, Atp11c, Atp6v1b2, Atp8b1, Bcl2l15, Bhmt, Bola2, C2cd4b, Camsap3, Ccdc57, Cdk12, Chd2, Cibar1,
Cog6, Col4a3, Col4a5, Commd9, Cp, Crabp2, Ctsa, Dbnl, Ddost, Dhx40, Dnase1l2, Dph6, Dpy19l3, Duoxa2, Dusp16, Dynlt4, Eif2b3, Emcn, Eml2, Epas1, Eps15, Esd, Etaa1, Fam234b, Fbxo11,
Fbxo7, Gabarapl2, Gigyf2, Gmds, Gna11, Gnl1, Golga3, Golga5, Gpr142, Gpr146, Gpr22, Hdac3, Hddc2, Hsd17b1, Hspb6, Il12rb1, Il1a, Il2ra, Kat14, Kcne2, Kcnj11, Kdm4c, Klhl18, Klhl3, Larp4b,
Lats1, Lca5l, Lpin2, Lsm14a, Lyn, Magix, Man2a1, Mecom, Med10, Mettl16, Mettl5, Miga2, Morc3, Mrps18c, Msn, Mta3, Myl12b, Mysm1, Naaa, Ndufs7, Ndufv1, Nemp1, Npepps, Nr1d1, Nsun5,
Ogdh, Ogfod1, Osm, Ovol1, Pacs2, Pacsin2, Parvb, Peds1, Pknox1, Plcg2, Plekhm2, Prkab1, Prmt7, Prpf40a, Rhbdl2, Rhd, Rhpn1, Ric1, Rln3, Rnf10, Rnf168, Rnf24, Rpa1, Rreb1, Sack1g,
Skida1, Slc12a1, Slc29a3, Slc38a10, Slc6a2, Slc6a6, Snx27, Sptbn2, Sqstm1, Stard13, Stard3, Syn3, Synpo2, Tex261, Tfeb, Tfrc, Thrb, Tmod2, Tmprss6, Tnip1, Trank1, Trip13, Ttll1, Txlna, Umod,
Usp54, Wbp2, Wdr47, Wdr59, Zc3h13, Zzz3
